oxidoreductase activity, acting on paired donors, with incorporation or reduction of molecular oxygen
Mus musculus, Gene Ontology annotations

Catalysis of an oxidation-reduction (redox) reaction in which hydrogen or electrons are transferred from each of two donors, and molecular oxygen is reduced or incorporated into a donor.

Identifier: GO:0016705
Parent terms: is a oxidoreductase activity
Child terms with annotated genes: cholesterol 25-hydroxylase activity (1); prostaglandin-endoperoxide synthase activity (3); steroid 7-alpha-hydroxylase activity (4); coumarin 7-hydroxylase activity (4); arachidonate monooxygenase activity (49); retinoic acid 4-hydroxylase activity (24); 25-hydroxycholecalciferol-24-hydroxylase activity (1); 2-oxoglutarate-dependent dioxygenase activity (66); oxidoreductase activity, acting on paired donors, with incorporation or reduction of molecular oxygen, NAD(P)H as one donor, and incorporation of two atoms of oxygen into one donor (2); oxidoreductase activity, acting on paired donors, with incorporation or reduction of molecular oxygen, NAD(P)H as one donor, and incorporation of one atom of oxygen (49); oxidoreductase activity, acting on paired donors, with incorporation or reduction of molecular oxygen, reduced flavin or flavoprotein as one donor, and incorporation of one atom of oxygen (93); oxidoreductase activity, acting on paired donors, with incorporation or reduction of molecular oxygen, reduced iron-sulfur protein as one donor, and incorporation of one atom of oxygen (18); oxidoreductase activity, acting on paired donors, with incorporation or reduction of molecular oxygen, reduced pteridine as one donor, and incorporation of one atom of oxygen (7); oxidoreductase activity, acting on paired donors, with incorporation or reduction of molecular oxygen, reduced ascorbate as one donor, and incorporation of one atom of oxygen (4); oxidoreductase activity, acting on paired donors, with incorporation or reduction of molecular oxygen, another compound as one donor, and incorporation of one atom of oxygen (9); oxidoreductase activity, acting on paired donors, with oxidation of a pair of donors resulting in the reduction of molecular oxygen to two molecules of water (15); deoxyhypusine monooxygenase activity (1); omega-6 fatty acid desaturase activity (1); linoleic acid epoxygenase activity (11); FAD-dependent H3K4me/H3K4me3 demethylase activity (2); halogenase activity (1)
Aspect: molecular function
Evidence codes: IDA direct assay; IEA electronic annotation

Genes annotated directly (2):
- Ptgs1 (prostaglandin-endoperoxide synthase 1): enables, IDA PMID:8914934
- Ptgs2 (prostaglandin-endoperoxide synthase 2): enables, IDA PMID:1339449

Genes annotated directly: enables, IEA (123):
Cyp11b1 P3h2 Cyp2c65 Cyp27a1 Cyp4f40 Cyp2a5 Coq6 Cyp4f14 Cyp2j6 Cyp7a1 P3h1 Cyp2b19 Cyp3a57 Ogfod3 Plod1 Egln3 Cyp27b1 Egln1 Cyp3a13 Cyp2u1 Cyp2b23 Cyp17a1 Cyp4v3 Ogfod1 Cyp3a59
Cyp2r1 Cyp26a1 Cyp2b13 Cyp2j8 Cyp1a1 Plod3 Cyp2c40 Cyp3a41a Cyp2j5 Cyp4a12a Cyp2f2 Cyp4a14 Cyp3a25 Cyp4f37 Cyp24a1 Cyp3a16 Cyp4b1 Egln2 Cyp11a1 Sc5d Cyp1b1 Cyp4f39 Cyp2j9 Cyp2c55 Ogfod2
Cyp2b10 Cyp2c29 Cyp26c1 Cyp4f16 Cyp4a32 Cyp2d11 Cyp39a1 Cyp4a31 Cyp2c50 Cyp2c69 Cyp2c54 Cyp2c39 Cyp2c37 Cyp4f13 Faxdc2 Cyp21a1 Cyp4a10 Cyp2c67 Cyp4x1 Cyp2b9 Cyp2a4 Cyp2d22 Cyp2w1 P4ha1 Cyp2j11
Cyp2j13 Cyp2c38 Cyp7b1 Cyp2s1 Cyp51 Cyp2e1 Cyp2c66 Cyp4a30b P4ha2 Cyp19a1 Cyp1a2 P4htm Cyp46a1 Cyp2ab1 Cyp20a1 Cyp2a22 Cyp2d26 Cyp8b1 Cyp4a29 Cyp2a12 Cyp4f17 Agmo Cyp2c23 Cyp3a44 Cyp2c68
Cyp4f15 Plod2 Cyp11b2 Cyp2c70 Cyp2d40 Cyp4f18 Cyp2d10 Cyp4a12b P4ha3 Cyp2j7 Tbxas1 Cyp2d34 Cyp2d9 Cyp2j12 Ptgis Cyp2g1 Msmo1 Ch25h P3h3 Cyp3a11 Cyp2d12 Cyp26b1 Cyp2t4

Further genes annotated to more specific terms (118):
Ahr, Akr1c12, Akr1c13, Akr1c14, Akr1c18, Akr1c19, Akr1c20, Akr1c21, Akr1c6, Akr1cl, Akr1d1, Alkbh1, Alkbh2, Alkbh3, Alkbh4, Alkbh5, Alkbh6, Alkbh7, Alkbh8, Asph, Bbox1, Cmah, Coq7, Cthrc1, Cyb5a,
Cygb, Dbh, Degs1, Degs1l, Degs2, Dohh, Fa2h, Fads1, Fads2, Fads2b, Fads3, Fads6, Fdx1, Fmo1, Fmo13, Fmo2, Fmo3, Fmo4, Fmo5, Fmo6, Fmo9, Fto, Gm4847, Hif1an, Hmox1,
Hmox2, Hr, Hspbap1, Jmjd4, Jmjd6, Jmjd7, Kdm1a, Kdm1b, Kdm2a, Kdm2b, Kdm3a, Kdm3b, Kdm4a, Kdm4b, Kdm4c, Kdm4d, Kdm5a, Kdm5b, Kdm5c, Kdm5d, Kdm6a, Kdm6b, Kdm7a, Kdm8, Kmo,
Mettl3, Mettl4, Mical1, Mical2, Mical3, Moxd1, Moxd2, Nos1, Nos2, Nos3, P4hb, Pah, Pam, Pcbd1, Pcbd2, Peds1, Phf2, Phf8, Phyh, Phyhd1, Por, Rad23a, Rad23b, Riox1, Riox2,
Rsbn1, Scd1, Scd2, Scd3, Scd4, Sqle, Tet1, Tet2, Tet3, Th, Tmlhe, Tph1, Tph2, Tpo, Tyr, Tyrp1, Tyw5, Uty
